ZNF576 (zinc finger protein 576)
Homo sapiens, ChEA3 tissue library, retina

Content: genes co-expressed with the factor in samples of this tissue

Co-expressed genes (300):
POP4, PPP1R3D, ELOF1, KLHL26, POLR2F, CLPP, DMWD, P2RY11, ZNF584, MED29, TACO1, EEF2KMT, PIGBOS1, HCCS, BOLA3, LARP6, C19orf47, PICK1, ZNF526, SNUPN, LIAT1, GEMIN7, SLC39A3, TEKT4P2, FKRP,
NOL12, PSMC4, THAP8, TAOK2, ORAI1, PSMD8, WDR83, PPP1R12C, SLC35B1, DENND10, BLOC1S3, SLC25A17, COPRS, PTPMT1, MPV17L2, PSMB6, RP11-435I10.4, DNAJA3, LENG1, DDA1, ZNF574, MIER2, CA5BP1, EPO, EMC6,
COX14, VPS25, TMEM208, RAD23A, GNPTG, MIEF2, MIEN1, UBA52, IFITM10, MICOS13, TXNL4A, MAGIX, MANBAL, ZNF625-ZNF20, MRPL34, SUMO3, FDX2, TALDO1, RBM42, PSMD3, ARMC6, YIF1B, CENPBD1P, CTD-2192J16.22, RP1-278E11.3,
PIR, GET3, TMEM11, MRPL4, CIAO2B, ZDHHC12, BCAP31, GRWD1, GADD45GIP1, B9D2, INCA1, RAB5IF, ALDH16A1, ERAL1, NAA20, ALG1, AL354828.2, TOLLIP, SNF8, SH3GL1, LRFN3, ODAD3, RPS3AP49, CRTC1, AP2S1,
RP13-401N8.3, PDE4DIPP4, UQCR11, SPATA2, PHKG2, HSPBP1, GLUD2, TMEM187, MED26, FAM222B, ALKBH6, TMEM259, CISD3, HMOX2, RP4-641G12.4, TRAPPC2B, AC138517.4, HLCS, HEBP1, TRMT112, RFPL4AL1, RFXANK, CDPF1, CMC4, ARFIP2,
TIMM13, FARSA, TIMM22, MAP2K1, RAB9A, MRPL58, BUD23, KXD1, DEXI, EIF4A1P6, ZNF341, FAM174C, NAMPTP1, UPK2, DHRS7B, METTL26, EMC7, FTH1P10, OSR1, MTATP8P2, MATN3, MED25, TMEM256, NUBP1, LONP1,
KEAP1, NPM1P19, UBL7, TMEM143, EIF4BP8, TSR3, SIRT6, MRPL12, DDX49, HSCB, MAP1S, C19orf25, SERBP1P1, ZNF579, RP11-200A13.2, UQCRFS1, TRMT2B, NR1H2, MRPL28, TNFSF12, MCRIP2, ANKRD9, KRTAP4-8, SLC35E1, PTMAP5,
STN1, C19orf53, WDR18, RBBP4P5, LSM4, AC092578.1, CXXC1, CTBP2P4, CCDC9, PDCD2L, C5orf47, DNAJB1, KRT18P55, RPL26L1, ST13P5, MICOS10, EHBP1L1, ZNF830, TM4SF4, SDF2L1, HOXC12, ADRM1, ZBTB7A, DDX28, HNRNPA1P12,
BABAM1, TUFM, NEK2P4, SENP3, LACTB, UMODL1, SNAPC2, NR2C2AP, ZNF524, UBE2L3, C16orf46, RPL21P17, SMIM26, RAB20, RPL5P29, NDUFAF1, BCL7B, MIF4GD, USP36, BORCS8-MEF2B, WDR83OS, RP11-956J14.2, ZNF17, NDUFB10, RP11-12A20.10,
POLR2I, GAPDHP70, AC074019.2, IMP3, AARD, MSRA, NAA60, NPM1P23, STEEP1, PIM2, EOLA2, COG1, GPR3, XXBAC-BPG248L24.12, SERHL2, RP11-153M3.1, SLC35E4, CINP, ZNF444, RP11-90H3.2, NMRAL1, EMD, ACAT1, MRPS12, OCEL1,
CCNQ, HMGB1P37, ARL2, CD63, ZNF784, RNF40, PNLIPP1, TIMM29, MDP1, HNRNPA1P57, RP3-347M6.2, OAZ1, ZXDA, VPS35P1, FKBP4P6, YIPF2, CNOT3, ARL14EPL, RP11-804M7.1, MED11, A4GNT, TRIM16L, FAM3A, ZBTB45, MYO7B,
MYDGF, RPL19P11, ICAM3, COMMD7, CRIPTOP7, RP1-191J18.65, INKA1, TBC1D22A, PEPD, RPS7P12, GCAT, LIN37, MRPL38, RP11-382N13.1, ROMO1, MAG, RAET1G, NAGPA, AGGF1P1, TAF12, EEF1B2P2, SLC25A5P7, DNTTIP1, RP11-49K24.6, POLR2E
